smad2-smad4 protein complex
Homo sapiens, Harmonizome dataset COMPARTMENTS Text-mining Protein Localization Evidence Scores

A heteromeric SMAD protein complex that contains SMAD2 and SMAD4. (Gene Ontology, GO_0071145)

Set type: cellular component
Association: protein-cellular component associations from automated text-mining of biomedical literature
Measurement: association by text-mining

Genes (7):
- SMAD6 (SMAD family member 6)
- TGFBR1 (transforming growth factor beta receptor 1)
- SMAD7 (SMAD family member 7)
- SMAD4 (SMAD family member 4)
- SMAD3 (SMAD family member 3)
- SMAD2 (SMAD family member 2)
- TGFB1 (transforming growth factor beta 1)
